microRNA set: protein insertion into ER membrane by stop-transfer membrane-anchor sequence (GO:0045050)
Species: Mus musculus
Database: miEAA, GO Annotations indirect mature

microRNAs (29):
mmu-miR-1971, mmu-miR-5125, mmu-miR-24-3p, mmu-miR-706, mmu-miR-302b-3p, mmu-miR-1981-5p, mmu-miR-742-3p, mmu-miR-136-5p, mmu-miR-34b-5p, mmu-miR-295-3p, mmu-miR-3110-5p, mmu-miR-665-3p, mmu-miR-1983, mmu-miR-466f-5p, mmu-miR-302d-3p, mmu-miR-149-5p, mmu-miR-3082-5p, mmu-miR-5127, mmu-miR-362-5p, mmu-miR-466f, mmu-miR-105, mmu-miR-302a-3p, mmu-miR-294-3p, mmu-miR-186-5p, mmu-miR-291a-3p,
mmu-miR-340-5p, mmu-miR-412-3p, mmu-miR-150-5p, mmu-miR-804
